let-418 (Protein let-418)
Caenorhabditis elegans, TFLink, small- and large-scale evidence

Targets (143):
- abcf-2 (ABC transporter domain-containing protein)
- acs-19 (Acetyl-coenzyme A synthetase)
- acy-3 (adenylate cyclase)
- adm-2 (Disintegrin and metalloproteinase domain-containing protein adm-2)
- aka-1 (FYVE-type domain-containing protein)
- alg-5 (Protein argonaute-2)
- ant-1.1 (ADP/ATP translocase)
- atp-1 (ATP synthase subunit alpha, mitochondrial)
- baf-1 (Barrier-to-autointegration factor 1)
- bed-1 (BED-type domain-containing protein)
- best-8 (Bestrophin homolog)
- bli-1 (Cuticle collagen bli-1)
- bmy-1 (Boca/MESD chaperone for YWTD beta-propeller-EGF)
- brc-1 (Breast cancer type 1 susceptibility protein homolog;RING-type E3 ubiquitin transferase BRCA1)
- cebp-1 (CCAAT/enhancer-binding protein homolog 1)
- ceh-39 (Homeobox protein ceh-39)
- cgh-1 (ATP-dependent RNA helicase cgh-1)
- chd-3 (Chromodomain-helicase-DNA-binding protein 3 homolog)
- clec-126 (C-type lectin domain-containing protein)
- cnk-1 (Connector enhancer of kinase suppressor of ras)
- col-52 (Collagen triple helix repeat protein)
- col-63 (Nematode cuticle collagen N-terminal domain-containing protein)
- cox-5B (COX5B-domain-containing protein)
- cox-6B (Cytochrome oxidase c subunit VIb)
- cyc-2.1 (Cytochrome c 2.1)
- ddp-1 (Mitochondrial import inner membrane translocase subunit Tim8)
- ddx-35 (putative ATP-dependent RNA helicase DHX35 homolog)
- din-1 (Daf-12-interacting protein 1)
- dohh-1 (Deoxyhypusine hydroxylase)
- dpy-22 (Mediator of RNA polymerase II transcription subunit 12)
- dpy-27 (Chromosome condensation protein dpy-27)
- dys-1 (Dystrophin;Dystrophin-1)
- ego-2 (BRO1 domain-containing protein)
- enpl-1 (Endoplasmin homolog)
- epc-1 (Enhancer of polycomb-like protein)
- epn-1 (ENTH domain-containing protein)
- exc-6 (Excretory canal abnormal protein 6)
- fbxa-76 (F-box domain-containing protein)
- fbxa-77 (F-box domain-containing protein)
- fbxb-100 (F-box associated domain-containing protein)
- fbxb-106 (F-box associated domain-containing protein;F-box domain-containing protein)
- frm-8 (FERM and PDZ domain-containing protein 4)
- gba-2 (Putative glucosylceramidase 2)
- gcy-35 (Guanylate cyclase domain-containing protein;Soluble guanylate cyclase gcy-35)
- gei-1 (START domain-containing protein)
- glb-31 (Globin domain-containing protein)
- gsa-1 (Guanine nucleotide-binding protein G(s) subunit alpha)
- his-1 (Histone H4)
- his-3 (Histone H2A)
- hmp-1 (Alpha-catenin-like protein hmp-1;Vinculin)
- hsp-4 (Endoplasmic reticulum chaperone BiP homolog;Heat shock 70 kDa protein D)
- hst-6 (Heparan-sulfate 6-O-sulfotransferase)
- ifet-1 (Translational repressor ifet-1)
- imb-3 (Importin N-terminal domain-containing protein)
- imp-2 (Intramembrane protease 2)
- ints-4 (Integrator complex subunit 4/Protein SIEL C-terminal Ig-like domain-containing protein)
- irld-49 (Receptor L-domain domain-containing protein)
- irld-50 (Receptor L-domain domain-containing protein)
- irld-66 (Receptor L-domain domain-containing protein)
- jip-1 (JNK-interacting protein 1;PID domain-containing protein)
- lem-4 (Ankyrin repeat and LEM domain-containing protein 2 homolog)
- lin-36 (Protein lin-36)
- lin-42 (PAS domain-containing protein;Period protein homolog lin-42)
- lir-3 (Transcription factor lir-3)
- lron-14 (eLRR (extracellular Leucine-Rich Repeat) ONly)
- lsy-2 (Zinc finger protein lsy-2)
- madf-9 (MADF domain-containing protein)
- mak-2 (MAP kinase-activated protein kinase mak-2)
- mans-1 (alpha-1,2-Mannosidase)
- mcrs-1 (FHA domain-containing protein)
- mmab-1 (Corrinoid adenosyltransferase MMAB)
- mnk-1 (MAP kinase-interacting serine/threonine-protein kinase mnk-1)
- mog-4 (putative pre-mRNA-splicing factor ATP-dependent RNA helicase mog-4)
- mrck-1 (Serine/threonine-protein kinase mrck-1;non-specific serine/threonine protein kinase)
- mrpl-46 (Large ribosomal subunit protein mL46)
- ndx-1 (Putative nudix hydrolase 1)
- nhr-65 (Nuclear hormone receptor family member nhr-65)
- nhr-80 (Nuclear hormone receptor family member nhr-80)
- nlp-21 (Neuropeptide-Like Protein)
- nlp-24 (Neuropeptide-Like Protein)
- nspf-1 (Nematode Specific Peptide family, group F)
- oac-1 (Acyltransferase)
- ostb-1 (Dolichyl-diphosphooligosaccharide--protein glycosyltransferase 48 kDa subunit)
- pck-2 (Phosphoenolpyruvate carboxykinase)
- pcrg-1 (Parkin coregulated gene protein homolog)
- pde-1 (Phosphodiesterase;putative 3',5'-cyclic phosphodiesterase pde-1)
- pinn-4 (Peptidyl-prolyl cis-trans isomerase)
- plrg-1 (Pleiotropic regulator 1)
- plx-1 (Sema domain-containing protein)
- pqn-39 (PCI domain-containing protein)
- pqn-94 (Prion-like-(Q/N-rich)-domain-bearing protein)
- prx-1 (Peroxisomal ATPase PEX1)
- ptr-22 (SSD domain-containing protein)
- rab-6.1 (Ras-related protein rab-6.1)
- rga-8 (Rho-GAP domain-containing protein)
- rilp-1 (RILP-like protein 1)
- rimb-1 (Variant SH3 domain protein)
- rpa-2 (Replication protein A C-terminal domain-containing protein)
- rpb-6 (putative DNA-directed RNA polymerases I, II, and III subunit RPABC2)
- rpl-15 (Large ribosomal subunit protein eL15)
- rpl-3 (Large ribosomal subunit protein uL3)
- rps-28 (Small ribosomal subunit protein eS28)
- rps-3A (Small ribosomal subunit protein eS1)
- ruvb-1 (RuvB-like 1)
- sec-61.G (Protein transport protein Sec61 subunit gamma)
- seip-1 (Seipin)
- sfxn-1.2 (Sidoreflexin)
- slcr-46.2 (SoLute Carrier family Related)
- smf-3 (NRAMP-like transporter smf-3)
- smi-1 (Gem-associated protein 2)
- smr-1 (Tudor domain-containing protein)
- sms-2 (Phosphatidylcholine:ceramide cholinephosphotransferase 2)
- snrp-40.1 (U5 small nuclear ribonucleoprotein 40 kDa protein)
- spt-4 (Transcription elongation factor SPT4)
- srab-12 (Serpentine Receptor, class AB (class A-like))
- srx-14 (7TM GPCR serpentine receptor class x (Srx) domain-containing protein)
- srx-93 (G-protein coupled receptors family 1 profile domain-containing protein)
- ssup-72 (RNA polymerase II subunit A C-terminal domain phosphatase ssup-72)
- str-93 (Serpentine receptor class r-10)
- sup-9 (Two pore potassium channel protein sup-9)
- syf-2 (Pre-mRNA-splicing factor syf-2)
- tag-342 (transcription initiation factor TFIID subunit 13 family protein)
- tasp-1 (TASPase homolog)
- tbc-14 (TBC1 domain family member 15)
- tctn-1 (Tectonic domain-containing protein)
- tent-5 (polynucleotide adenylyltransferase)
- tofu-1 (Schlafen-like protein 1)
- ttr-24 (DUF4150 domain-containing protein;TransThyretin-Related family domain)
- ttr-25 (TransThyretin-Related family domain)
- tut-2 (Cytoplasmic tRNA 2-thiolation protein 2)
- ubc-19 (UBC core domain-containing protein)
- ubc-6 (UBC core domain-containing protein)
- ubc-9 (SUMO-conjugating enzyme UBC9)
- ubq-1 (Ubiquitin-related)
- ubr-5 (E3 ubiquitin-protein ligase UBR5)
- ugt-34 (glucuronosyltransferase)
- unc-33 (Amidohydrolase-related domain-containing protein;Protein unc-33)
- unk-1 (C3H1-type domain-containing protein)
- vab-19 (ANK_REP_REGION domain-containing protein)
- vha-13 (V-type proton ATPase catalytic subunit A)
- wago-4 (Argonaute protein wago-4)
- zen-4 (Kinesin-like protein)
- ztf-20 (C2H2-type domain-containing protein)
